Organism: Canis lupus familiaris
Source: Gene Ontology annotations
Aspect: biological process
Evidence codes: IBA biological aspect of ancestor; IEA electronic annotation

Genes annotated directly (3):
- THRA: involved in, IBA; IEA
- MED1 (mediator complex subunit 1): involved in, IEA
- THRB: involved in, IEA

GO term: thyroid hormone receptor signaling pathway
A nuclear receptor-mediated signaling pathway initiated by a thyroid hormone  binding to an intracellular receptor of the nuclear receptor protein family, and ending with regulation of a downstream cellular process, e.g. transcription.
Identifier: GO:0002154
Synonyms: thyroid hormone mediated signalling pathway
Parent terms: is a hormone-mediated signaling pathway; is a nuclear receptor-mediated signaling pathway
